microRNA set: TMEM72
Species: Homo sapiens
Database: miEAA, miRTarBase mature

microRNAs (6):
- hsa-miR-1250-3p
- hsa-miR-153-5p
- hsa-miR-4709-3p
- hsa-miR-5696
- hsa-miR-579-3p
- hsa-miR-664b-3p
